potassium channel complex (GO:0034705)
Homo sapiens, miEAA, GO Annotations indirect mature

microRNAs (74):
- hsa-miR-541-5p
- hsa-miR-6785-5p
- hsa-miR-127-3p
- hsa-miR-6836-3p
- hsa-miR-6783-3p
- hsa-miR-3941
- hsa-miR-3924
- hsa-miR-4666a-5p
- hsa-miR-5681a
- hsa-miR-190a-3p
- hsa-miR-4786-3p
- hsa-miR-4756-5p
- hsa-miR-204-3p
- hsa-miR-4728-5p
- hsa-miR-4282
- hsa-miR-5011-5p
- hsa-miR-4789-3p
- hsa-miR-488-3p
- hsa-miR-6858-3p
- hsa-miR-5580-3p
- hsa-miR-4510
- hsa-miR-6129
- hsa-miR-340-5p
- hsa-miR-4251
- hsa-miR-6133
- hsa-miR-1277-5p
- hsa-miR-939-3p
- hsa-miR-6730-5p
- hsa-miR-192-5p
- hsa-miR-329-3p
- hsa-miR-603
- hsa-miR-4676-5p
- hsa-miR-513a-3p
- hsa-miR-3613-3p
- hsa-miR-1343-3p
- hsa-miR-6770-5p
- hsa-miR-1321
- hsa-miR-362-3p
- hsa-miR-7106-5p
- hsa-miR-4646-5p
- hsa-miR-4433b-3p
- hsa-miR-1249-5p
- hsa-miR-6716-5p
- hsa-miR-575
- hsa-miR-144-5p
- hsa-miR-6852-5p
- hsa-miR-6074
- hsa-miR-6742-3p
- hsa-miR-26b-5p
- hsa-miR-8485
- hsa-miR-4739
- hsa-miR-578
- hsa-miR-1253
- hsa-miR-1825
- hsa-miR-3152-5p
- hsa-miR-124-3p
- hsa-miR-4789-5p
- hsa-miR-6797-5p
- hsa-miR-342-3p
- hsa-miR-335-5p
- hsa-miR-4759
- hsa-miR-33a-5p
- hsa-miR-6883-5p
- hsa-miR-6127
- hsa-miR-4480
- hsa-miR-3606-3p
- hsa-miR-3194-5p
- hsa-miR-377-3p
- hsa-miR-6130
- hsa-miR-149-3p
- hsa-miR-21-5p
- hsa-miR-513c-3p
- hsa-miR-526b-5p
- hsa-miR-766-5p
